Metabolism: mitochondria: complex III
Caenorhabditis elegans, WormCat

Genes (14):
C14B9.10, cyc-1, cyc-2.1, cyc-2.2, CYTB, F45H10.2, isp-1, R07E4.3, T02H6.11, T27E9.2, ucr-11, ucr-2.1, ucr-2.2, ucr-2.3
